# arthritis

Organism: Xenopus laevis
Source: Alliance of Genome Resources disease annotations
Further genes annotated only to more specific terms: 313
Evidence codes: IEA electronic annotation

A bone inflammation disease that involves a response to irritation or injury, characterized by joint pain, swelling, stiffness located in joint.

Associated genes (23):
- adipoq.L (adiponectin, C1Q and collagen domain containing L homeolog): implicated via orthology, IEA based on ADIPOQ (Hsa)
- adipoq.S (adiponectin, C1Q and collagen domain containing S homeolog): implicated via orthology, IEA based on ADIPOQ (Hsa)
- b2m.L (beta-2-microglobulin L homeolog): implicated via orthology, IEA based on B2M (Hsa)
- b2m.S (beta-2-microglobulin S homeolog): implicated via orthology, IEA based on B2M (Hsa)
- cabin1.L (calcineurin binding protein 1 L homeolog): implicated via orthology, IEA based on CABIN1 (Hsa)
- cd40.L (CD40 molecule, TNF receptor superfamily member 5 L homeolog): implicated via orthology, IEA based on CD40 (Hsa)
- cd40.S (CD40 molecule, TNF receptor superfamily member 5 S homeolog): implicated via orthology, IEA based on CD40 (Hsa)
- crp.2.L (C-reactive protein, pentraxin-related, gene 2 L homeolog): implicated via orthology, IEA based on CRP (Hsa)
- crp.2.S (C-reactive protein, pentraxin-related, gene 2 S homeolog): implicated via orthology, IEA based on CRP (Hsa)
- crp.4.L (C-reactive protein, pentraxin-related, gene 4 L homeolog): implicated via orthology, IEA based on CRP (Hsa)
- crp.L (C-reactive protein, pentraxin-related L homeolog): implicated via orthology, IEA based on CRP (Hsa)
- csf3.L (colony stimulating factor 3 L homeolog): implicated via orthology, IEA based on CSF3 (Hsa)
- csf3.S (colony stimulating factor 3 S homeolog): implicated via orthology, IEA based on CSF3 (Hsa)
- ctla4.L (cytotoxic T-lymphocyte associated protein 4 L homeolog): implicated via orthology, IEA based on CTLA4 (Hsa)
- ctla4.S (cytotoxic T-lymphocyte associated protein 4 S homeolog): implicated via orthology, IEA based on CTLA4 (Hsa)
- gc.S (group-specific component (vitamin D binding protein) S homeolog): implicated via orthology, IEA based on GC (Hsa)
- gpi.L (glucose-6-phosphate isomerase L homeolog): implicated via orthology, IEA based on GPI (Hsa)
- gpi.S (glucose-6-phosphate isomerase S homeolog): implicated via orthology, IEA based on GPI (Hsa)
- il10.L (interleukin 10 L homeolog): implicated via orthology, IEA based on IL10 (Hsa)
- il10.S (interleukin 10 S homeolog): implicated via orthology, IEA based on IL10 (Hsa)
- il6st.L (interleukin 6 cytokine family signal transducer L homeolog): implicated via orthology, IEA based on IL6ST (Hsa)
- il6st.S (interleukin 6 cytokine family signal transducer S homeolog): implicated via orthology, IEA based on IL6ST (Hsa)
- parp1.L (poly(ADP-ribose) polymerase 1 L homeolog): implicated via orthology, IEA based on PARP1 (Hsa)

Identifier: DOID:848
Synonyms: arthritides; inflammatory disorder of joint; polyarthritis
Parent terms: is a bone inflammation disease; is a arthropathy
Child terms with annotated genes: autoimmune interstitial lung, joint, and kidney disease (2); chondrocalcinosis (1); gout (12); rheumatic fever (14); ankylosing spondylitis (29); rheumatoid arthritis (185); septic arthritis (7); osteoarthritis (140); psoriatic arthritis (18)
